Placenta_CT1_uterine macrophage
Homo sapiens, Harmonizome dataset HuBMAP ASCT+B Augmented with RNA-seq Coexpression

Set type: cell type
Association: gene-cell type associations from curated genetic association studies
Measurement: association by various assays and literature curation

Genes (12):
- CD209 (CD209 molecule)
- CD68 (CD68 molecule)
- CSF1R (colony stimulating factor 1 receptor)
- FCER1G (Fc epsilon receptor Ig)
- FPR3 (formyl peptide receptor 3)
- ITGAX (integrin subunit alpha X)
- MPEG1 (macrophage expressed 1)
- MRC1 (mannose receptor C-type 1)
- MS4A4A (membrane spanning 4-domains A4A)
- MS4A7 (membrane spanning 4-domains A7)
- SIGLEC1 (sialic acid binding Ig like lectin 1)
- TYROBP (transmembrane immune signaling adaptor TYROBP)
